# EFEMP1

Organism: Homo sapiens
Source: miEAA, NPInter mature

microRNAs (3):
- hsa-miR-379-3p
- hsa-miR-494-3p
- hsa-miR-9-5p
